# UNII-2DMT128M1S

Organism: Homo sapiens
Source: DSigDB
Evidence: text mining of abstracts

Genes named with it (3):
- BBS9 (Bardet-Biedl syndrome 9): PMID 21197545, 21918929, 21873048, 20542116, 24290170, 24019425
- FAR1 (fatty acyl-CoA reductase 1): PMID 24108123, 20571114, 20071337, 20071337, 22151413, 22797656
- ALDH1L1 (aldehyde dehydrogenase 1 family member L1): PMID 23166353, 24036493, 24036493, 20049467, 20049467
